GO term: medial cortex septin ring
Species: Candida parapsilosis CDC317
Database: Gene Ontology annotations
Description: A ring-shaped structure that forms at the medial cortex of a symmetrically dividing cell at the onset of cytokinesis; composed of members of the conserved family of filament forming proteins called septins as well as septin-associated proteins.
Identifier: GO:0036391
Parent terms: is a septin ring; is a cleavage apparatus septin structure; part of medial cortex
Aspect: cellular component
Evidence codes: IEA electronic annotation

Genes annotated directly: located in, IEA (5):
MYO1, CDC10, CDC3, SEP7, CDC12
